PMC8656035-40001 2021 613 MOESM2 ESM.docx-11-ZNF827 ZNF827
Homo sapiens, Enrichr library Rummagene transcription factors

Study: PMC8656035
Set type: gene sets mined from supplementary tables of open-access papers
Resource: https://rummagene.com/

Genes (41):
ANKRD31, AP3B1, ARHGAP10, ARSB, BHMT2, CDH6, CDK7, CMYA5, CPLANE1, DDX60, EGFLAM, EMB, FBXW7, FRG1, FSTL5, GALNT7, HEXB, ICE1, IL31RA, JMY, LRBA, MAST4, MYO10, POU4F2, PRIMPOL,
PRMT9, PRSS48, RAI14, RETREG1, SDHA, SH3D19, SNX18, SORBS2, SPEF2, TENM3, TMEM267, TRIO, VCAN, WDR17, WDR70, ZNF366
